ChEA 2016
Homo sapiens, Enrichr library Enrichr Libraries Most Popular Genes

Set type: genes that appear most often in gene set libraries or data types
Resource: http://amp.pharm.mssm.edu/Enrichr

Genes (104):
- ABTB2 (ankyrin repeat and BTB domain containing 2)
- ACBD6 (acyl-CoA binding domain containing 6)
- AHNAK (AHNAK nucleoprotein)
- ARID1A (AT-rich interaction domain 1A)
- ARID5B (AT-rich interaction domain 5B)
- ATF3 (activating transcription factor 3)
- ATF6 (activating transcription factor 6)
- ATP1B1 (ATPase Na+/K+ transporting subunit beta 1)
- BCAR3 (BCAR3 adaptor protein, NSP family member)
- BCL2L11 (BCL2 like 11)
- BCL6 (BCL6 transcription repressor)
- BTG1 (BTG anti-proliferation factor 1)
- CACYBP (calcyclin binding protein)
- CALM1 (calmodulin 1)
- CAMK1D (calcium/calmodulin dependent protein kinase ID)
- CHD9 (chromodomain helicase DNA binding protein 9)
- CITED2 (Cbp/p300 interacting transactivator with ED-rich tail 2)
- CXCR4 (C-X-C motif chemokine receptor 4)
- DDIT4 (DNA damage inducible transcript 4)
- DHRS3 (dehydrogenase/reductase 3)
- DRC8 (dynein regulatory complex subunit 8)
- DUSP6 (dual specificity phosphatase 6)
- EFNA5 (ephrin A5)
- ENAH (ENAH actin regulator)
- ENO1 (enolase 1)
- EPHA4 (EPH receptor A4)
- EXT1 (exostosin glycosyltransferase 1)
- FOS (Fos proto-oncogene, AP-1 transcription factor subunit)
- FOSL2 (FOS like 2, AP-1 transcription factor subunit)
- GADD45A (growth arrest and DNA damage inducible alpha)
- GADD45G (growth arrest and DNA damage inducible gamma)
- GLUL (glutamate-ammonia ligase)
- HES1 (hes family bHLH transcription factor 1)
- HHAT (hedgehog acyltransferase)
- HIVEP2 (HIVEP zinc finger 2)
- HS6ST1 (heparan sulfate 6-O-sulfotransferase 1)
- ID2 (inhibitor of DNA binding 2)
- ID3 (inhibitor of DNA binding 3)
- IER5 (immediate early response 5)
- IRF2BP2 (interferon regulatory factor 2 binding protein 2)
- IRS1 (insulin receptor substrate 1)
- IVNS1ABP (influenza virus NS1A binding protein)
- JAG1 (jagged canonical Notch ligand 1)
- JARID2 (jumonji and AT-rich interaction domain containing 2)
- JUN (Jun proto-oncogene, AP-1 transcription factor subunit)
- KIF26B (kinesin family member 26B)
- KLF6 (KLF transcription factor 6)
- KLF7 (KLF transcription factor 7)
- KLF9 (KLF transcription factor 9)
- LAMC1 (laminin subunit gamma 1)
- LBR (lamin B receptor)
- LMX1B (LIM homeobox transcription factor 1 beta)
- LRRFIP1 (LRR binding FLII interacting protein 1)
- MAP4K4 (mitogen-activated protein kinase kinase kinase kinase 4)
- MEF2D (myocyte enhancer factor 2D)
- MEIS1 (Meis homeobox 1)
- MLLT10 (MLLT10 histone lysine methyltransferase DOT1L cofactor)
- MXI1 (MAX interactor 1, dimerization protein)
- MYC (MYC proto-oncogene, bHLH transcription factor)
- NAV1 (neuron navigator 1)
- NFIA (nuclear factor I A)
- NFIB (nuclear factor I B)
- NR4A2 (nuclear receptor subfamily 4 group A member 2)
- NRP2 (neuropilin 2)
- NUAK2 (NUAK family kinase 2)
- PAX6 (paired box 6)
- PBX1 (PBX homeobox 1)
- PHF12 (PHD finger protein 12)
- PIM1 (Pim-1 proto-oncogene, serine/threonine kinase)
- PLXNA2 (plexin A2)
- POU2F1 (POU class 2 homeobox 1)
- PPP1R15B (protein phosphatase 1 regulatory subunit 15B)
- PPP2R5A (protein phosphatase 2 regulatory subunit B'alpha)
- PRDX6 (peroxiredoxin 6)
- PROX1 (prospero homeobox 1)
- PTMA (prothymosin alpha)
- REEP3 (receptor accessory protein 3)
- RGS2 (regulator of G protein signaling 2)
- RUNX1 (RUNX family transcription factor 1)
- SLC38A2 (solute carrier family 38 member 2)
- SLC39A10 (solute carrier family 39 member 10)
- SMAD7 (SMAD family member 7)
- SMARCA2 (SWI/SNF related BAF chromatin remodeling complex subunit ATPase 2)
- SMG7 (SMG7 nonsense mediated mRNA decay factor)
- SOCS3 (suppressor of cytokine signaling 3)
- SPRED2 (sprouty related EVH1 domain containing 2)
- SSBP3 (single stranded DNA binding protein 3)
- ST3GAL1 (ST3 beta-galactoside alpha-2,3-sialyltransferase 1)
- STAT1 (signal transducer and activator of transcription 1)
- SULF2 (sulfatase 2)
- TBL1XR1 (TBL1X/Y related 1)
- TBX3 (T-box transcription factor 3)
- TCF7L2 (transcription factor 7 like 2)
- TLE3 (TLE family member 3, transcriptional corepressor)
- TRIB1 (tribbles pseudokinase 1)
- TRIM8 (tripartite motif containing 8)
- UBB (ubiquitin B)
- UCK2 (uridine-cytidine kinase 2)
- VIM (vimentin)
- WEE1 (WEE1 G2 checkpoint kinase)
- ZBTB7B (zinc finger and BTB domain containing 7B)
- ZFP36L1 (ZFP36 like 1 zinc finger CCCH-type)
- ZFPM1 (zinc finger protein, FOG family member 1)
- ZMIZ1 (zinc finger MIZ-type containing 1)
